# 1-Naphthyl isothiocyanate CTD 00007020

Organism: Homo sapiens
Source: Enrichr library DSigDB
Set type: genes related to a drug: targets, kinase assay hits, perturbation signatures and literature links
Resource: http://tanlab.ucdenver.edu/DSigDB/DSigDBv1.0/

Genes (22):
- AHR (aryl hydrocarbon receptor)
- AR (androgen receptor)
- ASNS (asparagine synthetase (glutamine-hydrolyzing))
- CYP19A1 (cytochrome P450 family 19 subfamily A member 1)
- DEPP1 (DEPP autophagy regulator 1)
- F2R (coagulation factor II thrombin receptor)
- F3 (coagulation factor III, tissue factor)
- FNDC4 (fibronectin type III domain containing 4)
- GDPD3 (glycerophosphodiester phosphodiesterase domain containing 3)
- HSD17B10 (hydroxysteroid 17-beta dehydrogenase 10)
- INHBE (inhibin subunit beta E)
- ITGA5 (integrin subunit alpha 5)
- ITGB6 (integrin subunit beta 6)
- NFE2L2 (NFE2 like bZIP transcription factor 2)
- NR0B2 (nuclear receptor subfamily 0 group B member 2)
- NR1I2 (nuclear receptor subfamily 1 group I member 2)
- NR3C1 (nuclear receptor subfamily 3 group C member 1)
- NUPR1 (nuclear protein 1, transcriptional regulator)
- SERPINA3 (serpin family A member 3)
- TAGLN (transgelin)
- TGFB1 (transforming growth factor beta 1)
- WIPI1 (WD repeat domain, phosphoinositide interacting 1)
